# ZNF33A (zinc finger protein 33A)

Organism: Homo sapiens
Source: ChEA3, ARCHS4 co-expression library
Content: the 300 genes whose expression follows the factor's most closely across public RNA-seq samples

Co-expressed genes (300):
TTC3, TUBA1A, FNBP1L, RHOC, AKAP9, MLLT11, N4BP2L2, PHIP, CXADR, MAP1B, INA, LRRC59, ZNF708, BAZ2B, SDF4, NKTR, SEC61A1, SZRD1, ZBTB37, BPTF, ADRM1, EIF5A, PKM, BSG, P4HB,
NREP, TUBB6, SLC4A2, TMED9, TNRC6B, MAP6, YKT6, GTF2IP1, GANAB, WDR1, SOX11, GNG2, PPP1R14B, MYO1C, PCMTD1, NACC1, NIBAN2, N4BP2, TNFRSF12A, EIF4H, IRAK1, SYNE2, CD151, GIPC1, PTPA,
TRAF7, ZNF117, ZNF254, EIF4G1, ZNF91, LCOR, DZIP3, GSTA4, BRWD1, ZNF33B, MARCHF6, ARHGDIA, STMN1, CAVIN1, RANGAP1, ANKRD12, ZNF292, PFN1, DAAM1, ATRX, CFL1, TSPAN4, LONP1, RAB1B, PLOD3,
NUCB1, PRKCSH, PLOD1, SLC12A4, PTEN, CLPTM1, U2AF2, TRIM28, SERPINH1, PES1, VARS1, CDC42EP1, RAB5C, TRIP6, AKT1S1, RBM42, DRAP1, INF2, ZFHX4, SH3GL1, LMNB2, NSUN6, SURF4, ZKSCAN1, CLUH,
PLEKHM2, PPIB, CYC1, AP2M1, ERF, CARM1, H3-3A, ACTN1, PSMD3, SRP9, CAPNS1, SHC1, ACTN4, SYDE1, CRMP1, AP1S1, PRPF19, PDS5B, PRELID1, ZNF598, UBE2S, NELFB, MRPL12, FAM117B, TUT4,
FKBP10, MGAT4B, SANBR, NAIP, CENPB, UBN2, LAMP1, NME2, CORO1B, RUFY3, ATAD3A, GDAP1, CRTAP, RESF1, EHD2, MYDGF, BEX2, TULP4, RPL8, RER1, PSMD2, PPP1R9A, ETNK1, TRIP10, EIF3B,
ZNF626, TIA1, TPD52L2, WNK3, INTS1, NDST1, NCLN, SCAF1, GDAP1L1, ST8SIA2, NOVA1, ZNF891, MRPL42, STMN2, CHPF2, ALDOA, TUBB2B, SLC27A4, DCC, DICER1, USF3, SLC39A7, TUBB4B, LMNA, ATM,
BOD1L1, FZD3, SND1, CHPF, CALR, PHB1, SRM, VPS13B, MORF4L1, UBE2M, DVL1, GRINA, ELAVL4, ANXA5, ARFGAP1, FSIP2, NBEA, PAK3, SLC52A2, SSBP2, FGF13, TPM4, ALYREF, RAB35, CD81,
SHPRH, RRAS, S100A16, H2AX, BAX, GALNT2, SORBS3, SNRPB, RO60, ARID4A, CCDC90B, ZNF431, WSB1, ATAT1, ZNF678, MORN4, STIP1, RPL29, HM13, ZNF675, ELK1, RPA4, SYNJ2BP, APH1A, BCAR1,
LZTS2, INPPL1, ZNF518A, ZFP14, KLF16, CLTB, TMSB15A, KIDINS220, CD46, SMCHD1, USP5, ZNF552, FAM227A, BCLAF1, NHLRC2, PTPN4, LGALS1, ODF2L, ZNF197, CD24, UBE2Z, SNX8, FLII, ZC2HC1A, PTBP2,
BEX1, HDAC2, ELOVL1, ZNF738, TRAPPC2, NOC2L, VPS13C, CCSER1, SQSTM1, PCM1, PLIN3, SLC39A1, GNB2, ABL1, RAB11FIP5, SCG3, KAT6B, TP53BP1, ARID2, SLC17A6, CNTNAP2, DDOST, CSRNP3, LAMB2, PXDC1,
MAB21L3, KRABD5, ZNF737, DPYSL2, HNRNPL, LMAN2, RPAP2, ARID1B, CLTA, CD200, ANKRD52, CEP95, MDH2, PNISR, RPS6KA4, TRAM2, RPN1, RALY, TBL1XR1, MCTP2, RBM5, MOGS, PAPOLA, BOP1, ADAM15
